Organism: Candida dubliniensis CD36
Source: Gene Ontology annotations
Aspect: biological process
Evidence codes: IEA electronic annotation

Genes annotated directly (3):
- MID1 (Mid1p): acts upstream of or within, IEA
- FLC2 (flavin adenine dinucleotide transporter): acts upstream of or within, IEA
- CCH1 (Cch1p): acts upstream of or within, IEA

GO term: calcium ion import across plasma membrane
The directed movement of calcium ions from outside of a cell, across the plasma membrane and into the cytosol.
Identifier: GO:0098703
Synonyms: calcium ion import into cell; calcium ion uptake into cell
Parent terms: is a calcium ion import; is a calcium ion transmembrane import into cytosol; is a inorganic cation import across plasma membrane; is a calcium ion import into cytosol
